Organism: Homo sapiens
Source: miEAA, miRPathDB GO Cellular component mature

microRNAs (2):
hsa-miR-34a-5p hsa-miR-19b-3p

microRNA set: clathrin coat of endocytic vesicle
